intermediate stratum of r1Tr
Mus musculus (genes given as human orthologs), Harmonizome dataset Allen Brain Atlas Adult Mouse Brain Tissue Gene Expression Profiles

Set type: tissue
Association: gene-tissue associations by differential expression of gene across tissues
Measurement: gene expression by in situ hybridization

High expression (376):
UPP2, CRYGN, RHBDD3, GMPPB, ZNF689, KLK10, TMEM86B, SCG5, PARD3B, AP4E1, LPCAT2, CERS1, RPGRIP1L, RUNX2, ZNF449, RWDD1, GPR39, TRAPPC1, WTAP, CALR, MUC5B, MAOA, VSX1, NSD2, GBP2,
SESN2, SIMC1, HIBCH, ACHE, NCF1, CYREN, CXXC4, RBAK, POLG2, ESRP2, SCAMP1, C5orf63, CEP250, TRIM36, PTH, POLH, GEMIN8, CEP295, LYG2, NEUROD4, TRIM14, UBE2U, GIP, RNF113A, BTBD2,
MOB1B, CDX4, ZNF274, GAL3ST1, WDR59, XKR6, RPP30, PPP1R3G, GHRL, AKTIP, FITM2, TSKS, ADORA3, SCGB3A1, NOP14, SAMM50, DIAPH1, IPO8, ITSN2, SLC37A4, TPD52L3, CTCF, DDX10, TMCO6, SAXO6,
RPS18, TIMM9, ZFP30, PARD6A, VGLL2, NICN1, DNM2, IGSF10, ZDHHC1, CDV3, LYRM1, WWOX, RAB3GAP1, ATP9A, TENT4A, PFKFB2, MOGS, SOCS5, DTX3L, ZCCHC2, KLHL6, SUPV3L1, RRN3, PHTF1, CPA2,
TRADD, CFAP70, EEF1AKMT2, FLYWCH1, ITGA9, HCCS, PLAU, FIRRM, TTC33, GPI, TXNRD1, NAXE, RPL13A, COXFA4L2, FGD1, TIMM10, ETFBKMT, PRR14L, LRRC75B, FTMT, NOL9, FARSA, KRT34, LOC101928991, MUTYH,
ALG14, SMCO2, PABPC1L, CHCHD7, POMT1, ABCA1, BET1L, VAT1L, SEM1, ARHGEF18, MAGEA11, RGP1, GZMH, HDDC2, NIPBL, LRRC26, EIF1AX, CCDC87, TMEM102, FMC1, SLC6A2, HARS1, TMC2, BRIX1, LRRC24,
TCHP, SARNP, PGM3, KATNIP, DCAF15, EP400, CMC1, EDN1, MMS22L, NUP210L, CFAP57, TSLIG1, ITGB1BP2, FAM78A, IDI1, TRAPPC12, STAR, SFTPC, NFAT5, PRPF8, ALKBH6, ARL14EPL, FEN1, RADX, PIDD1,
WDR44, EPC2, SLC29A2, CCDC9B, SNRPD1, CD2AP, SMIM1, ING3, G3BP2, UBR1, RSL1D1, DOK3, BEST1, ANKRD9, EXOC2, HSDL1, MPHOSPH9, KLF14, SHCBP1, ATP6V1G3, NFKBIB, KIF6, IRX3, RBM41, PPP3R2,
SLC7A6, CFAP184, GALNT7, FCHSD2, NIPAL1, CREBL2, MYO6, NFATC2, ARMCX1, MEA1, ORC5, USP6NL, CLCN6, ZNF526, GNAT1, CCT8L2, CENPC, DPM2, RPAIN, SAP30L, GTF2A1L, CASK, TNK2, PRICKLE3, CEP290,
MAP7D2, UFD1, PGAP4, KCNRG, IGDCC3, EIF4E, NT5C3B, VIRMA, C8orf58, PPL, BCL2L13, RICTOR, NABP1, MTIF3, PDRG1, NCBP3, GKN1, PCGF5, NXPH4, NECTIN4, GABPB1, NINJ1, RUFY1, SPIRE2, KCNG2,
SMIM19, SPIN1, BCHE, TEX26, RUVBL2, C8orf82, TSPAN12, NQO2, PHIP, CTSW, ZFP62, TECTA, ABCA6, SPDEF, ZGRF1, FSAF1, CXCR3, ARHGAP15, XAF1, COQ10A, VPS41, PPIG, EDEM3, MRM1, MAEA,
ZNF367, NOG, PLPP4, SELE, CLIC3, L3MBTL4, TXNL4A, MSANTD1, SULT2B1, ABCC10, ST13, REG3A, FAT1, DHRS1, ZIK1, TRAF1, FYB2, REL, AP1AR, MRPL41, GOLIM4, TOP1MT, CAPZB, TIMM8A, TEX35,
ZWINT, PROSER1, ANO10, MRPL16, SPX, PIAS4, SAXO5, CPEB3, DAB2, GANC, APOBEC2, RAF1, RPF1, SYT3, NIF3L1, PPP3CC, RMP64, CLCA4, MIEN1, CCDC198, PIM2, AP5Z1, GPSM1, LZTS2, DDX51,
PDCD2, SKP1, CAND1, POM121L2, CPNE3, KLHL38, LHX4, CCDC110, ZNF235, C17orf67, NOP10, GORAB, ASB10, TIMP2, FCHSD1, CPM, CALCB, C9orf72, ARL4C, BEGAIN, CAD, FKBP11, ORC1, NME1, CACYBP,
WDR7, IRAK1BP1, RBM12, NT5C1A, NDUFB4, TGM1, TNKS, SMARCAL1, CCDC191, ADAMTS3, RNASEH2C, TMX4, NECAP1, S100A14, C8A, SMC2, PRIMPOL, PHF1, GPR107, WDFY2, SLC22A16, MSMO1, APOH, GLIS2, RAC3,
GAMT

Low expression (291):
PKP4, DNAH2, CRIP1, KCNH6, GP6, CD46, PNRC2, WBP2NL, RAMP2, UNG, FJX1, CCDC134, NPY2R, BPIFB4, LTF, DAPP1, ERCC8, FZD2, TNFAIP2, OR2V2, ULBP1, RFX3, LRR1, ARSK, SLC35D4,
CRABP2, PRR9, PPEF2, IFI35, MPZL3, HYAL1, CLEC4G, ABL2, RNF169, IL34, TFAP2D, WNT5A, ITGA1, GNGT1, GSTM1, SPIC, MYOM3, IFT56, ZDHHC23, COMMD3-BMI1, FOSL1, ARID5A, TRIB3, TLR9, KDM6A,
H4C16, STOML3, FZD4, GPX8, NAGA, EMP3, RAG1, WDR74, OR4C45, SETBP1, CCT6B, RBPMS, UQCRQ, TICAM1, SLFNL1, NR4A1, KDM8, CD19, IL13RA1, TMEM258, PKN2, WDR86, CCDC117, TTLL6, PLCB3,
RNF2, HK3, C12orf56, ARPP19, MYOD1, CNTLN, DENND10, C10orf62, C1QB, UGGT2, TMEM144, RFC4, NEURL4, SLC35D1, LRRC38, AP3B1, VWA3A, PRR14, SEC16A, DHX33, TCEAL7, GABPB2, SLC6A6, TAF7L, TNFSF8,
FAM161A, ZNF579, MED7, CIMIP6, WIPF1, CNOT8, PRPH2, CLCC1, ZSWIM3, STON1, SH3YL1, SVBP, SLC44A4, LAMA4, DAPK2, COL8A1, RBBP8, SLC25A35, PHF7, SMAGP, TREM1, FSD2, GPC6, UCP1, RHOBTB2,
POGLUT2, KDF1, FOXD1, ZC3H12B, FXYD1, OR6A2, LPAR5, SEBOX, TMEM171, GPR4, OR56A4, SLTM, XRCC4, TMEM38A, TCFL5, TRIML1, EFCAB11, TNFSF13, SLCO6A1, NUPR1, CD109, PAG1, RGL3, OR10W1, RNASE2,
SHMT1, CHIA, OR10S1, AP5B1, CEP112, GTF2A2, UBTD2, GPR15, TXN2, SCUBE3, PRG2, NFATC2IP, CIMIP2B, FOXL1, CENPK, SECTM1, C1D, NFIA, SCN7A, CTSS, CLDN7, HECA, AQP5, KRT6B, MRPS31,
CASP7, CLRN1, SCGB3A2, MC3R, SLC6A3, CD320, OIP5, AEBP1, CABP2, ANXA13, OTULINL, DNALI1, CHRNE, EFCAB6, DPH6, NCOR1, DNAAF6, CADM2, RMDN2, SPACA1, TNFSF18, ADCY4, PRPF38B, MFSD2B, CSHL1,
SLC25A44, XYLT2, SPNS3, SLPI, TNFRSF19, MCM6, GNG12, DMBT1, TTLL4, MPZL2, CNOT6L, PYGM, BSPRY, OCIAD2, BMP4, HACD4, CTXN2, XRCC2, WDSUB1, AADAC, DUSP2, C19orf25, ADGRD1, KIF4A, PRF1,
APEX2, GPX7, TWSG1, COL8A2, RPP21, VKORC1, CCDC180, USP18, UNK, ZPLD1, AKT2, POU4F3, LRIT1, AXL, MUSK, IBA57, CD80, RHBDF1, SLFN5, TOR4A, APOLD1, LRRC42, TMEM196, FAM124A, TERB1,
RTN4RL1, SBK3, HLF, SSH2, SLC9A5, C1QTNF2, AXDND1, GPATCH8, RNF186, MYCBPAP, MPL, ABI1, AP1S3, FCGR2B, HPX, RRAS2, LCN10, ZNF616, GJB2, BACH2, OR6K2, TRIM6-TRIM34, CNDP1, ANKRD28, GTF2H1,
BCL2A1, CLPX, FSHR, SLC6A19, RNF144A, PCGF1, CRYZ, MAML3, PROX1, MRPL11, LLGL2, MTBP, GPR161, CCDC71L, STAB1, GALNT14
